Organism: Homo sapiens
Source: miEAA, NPInter mature

microRNAs (26):
hsa-miR-105-3p hsa-miR-10a-3p hsa-miR-10b-3p hsa-miR-1226-3p hsa-miR-125a-3p hsa-miR-125b-5p hsa-miR-181b-3p hsa-miR-193b-3p hsa-miR-23a-3p hsa-miR-23b-3p hsa-miR-27a-3p hsa-miR-3158-3p hsa-miR-3198 hsa-miR-330-3p hsa-miR-371a-3p hsa-miR-4262 hsa-miR-4275 hsa-miR-4319 hsa-miR-494-3p hsa-miR-495-3p hsa-miR-505-3p hsa-miR-506-3p hsa-miR-509-3p hsa-miR-556-3p hsa-miR-5688
hsa-miR-622

microRNA set: SUN1
